MP_ENHANCED_NMDA_MEDIATED_SYNAPTIC_CURRENTS
Mus musculus, MSigDB 2026.2.Mm, Mammalian Phenotype Ontology

increase in the measured amplitude, current density or duration of response to stimulation of NMDA receptors

Exact source: MP:0003234

Members (6):
- Mapk8ip2 (mitogen-activated protein kinase 8 interacting protein 2)
- Eps8 (EGFR pathway substrate 8)
- Dlgap3 (DLG associated protein 3)
- Tcf4 (transcription factor 4)
- Slc6a9 (solute carrier family 6 (neurotransmitter transporter, glycine), member 9)
- Cacnb3 (calcium channel, voltage-dependent, beta 3 subunit)
